Organism: Homo sapiens
Source: HGNC gene groups

Members (1):
- MFSD8 (major facilitator superfamily domain containing 8)

Gene group: Solute carrier family 74 (SLC74)
Identifier: HGNC group 3358
Parent terms: subgroup of Solute carrier families (SLC)
